# STAT5A (signal transducer and activator of transcription 5A)

Organism: Homo sapiens
Source: ChEA3, Enrichr query co-occurrence library
Content: the 300 genes that most often appear with the factor in gene lists submitted for enrichment analysis

Co-occurring genes (298):
STAT3, STAT1, ICAM1, IRF1, STAT5B, NCOA3, NFKB1, FOS, DDR2, BHLHE40, TNFAIP3, NFKBIA, EGR1, CDKN1A, MYC, JUN, CD44, CEBPB, HOOK2, PXDN, PKN1, JUNB, AURKB, CXCL10, SOCS3,
GBP2, ETS1, IRF8, PTP4A3, NFKB2, LRIG1, TNFRSF1B, MAP3K8, ATF3, DLEC1, PLPPR3, SMAD3, BCL6, CCL2, TNFAIP2, BCL3, PRNP, FOXO1, CEBPA, LMNA, SEC14L2, CCND2, SGK1, LONP1, NOTCH1,
JAK2, CSF1, VIM, PSMB9, EGR2, PIK3R1, GADD45B, CD82, PRKCD, FASN, TXNIP, TGM2, NDRG1, PSMB8, RUNX1, TNIP1, PFKFB3, STAT6, RELB, AHNAK, FOSL2, LYN, ABCA1, TRAF3, ZFP36,
SOCS1, CCND1, CD40, CAVIN1, IFIT3, CXCR4, ZFP36L1, DUSP12, THBS1, KLF4, PLAU, POLR1G, SDC4, TRAF1, IRF7, BIRC3, SOD2, C3, ITGB2, STAT4, TINAGL1, IFIT2, PTGER4, ETS2, CEBPD,
PRKCSH, IFITM1, FYN, LITAF, KLF6, FANCA, MVP, DNPEP, PPARG, CD74, EFNA2, STAT2, IER3, RELA, TGFBR2, IFIH1, TGFB1, NR4A1, ANXA1, PPP1R15A, CCL5, TNFSF10, HOOK1, UBA7, GSN,
PTGS2, HSPB1, VEGFA, DDIT4, LGALS1, PRDM1, PDPK1, HMOX1, IFITM3, SERPINE1, ARHGDIB, TFRC, EGFR, LGALS3BP, CTDSP2, CAV1, LGALS9, NAMPT, CD83, CFLAR, CTSS, TGFBI, IL1B, S100A4, TIMP1,
MRTFA, PLEK, IL6, JUND, SERPINB8, MT2A, DUSP5, IKZF1, HCK, PTPN6, ID2, ADGRE5, S100A10, ANXA2, NFATC1, IGFBP4, INPP5D, EPAS1, PDGFRB, TNC, BST2, ITM2C, SOX4, FKBP5, PRKCB,
SRC, NFIL3, BTG2, MGLL, SYK, HIF1A, ISG20, CXCL2, LAPTM5, CXXC1, FN1, SREBF1, NIBAN1, B2M, PDE4B, IFI35, LGALS3, NUPR1, TNS1, VDR, SOCS2, IL6ST, SMAD7, BCL2, PARP14,
DPYSL2, GDF15, FCGRT, MYB, ID3, JAK3, COL1A1, PML, IL15RA, TAGLN2, ARHGEF2, NR3C1, PLAUR, ITGA5, SIRPA, AHR, SLC1A5, IRS2, CCND3, MAFF, RAC2, TNFRSF14, KIT, FOXO3, TIMP3,
ZEB2, PIK3CD, FZR1, REL, RASSF5, SLC2A3, IKBKE, IRF5, CD14, SLC7A5, DUSP6, SEC14L3, FOSL1, VSIG2, NFKBIZ, ARPC1B, TOX4, ACSL1, PHLDB1, SRGN, MYH9, STING1, IL1R1, GADD45A, LSP1,
TNF, CXCL8, GAS7, CCN2, JAK1, ACTN1, FERMT3, HHAT, CSF1R, SPI1, TGFBR3, CAPG, CLU, RARA, BCL2L1, CTSH, LIF, IRF4, ISG15, TSC22D3, XBP1P1, FTH1, IL7R, TNFRSF9, CSTB,
SLC40A1, PTPN1, LEF1, PLPP3, GATA2, BTG1, SLC15A3, RGS2, ID1, RIGI, RUNX3, CXCL1, STOM, APOE, IFNGR2, GYPC, CTSC, CORO1A, CD274, G0S2, PDGFB, KLF2, RXRA
